Abnormal proportion of CD8 T cells
Homo sapiens, DisGeNET, all sources

UMLS: C4531155
Class: Finding

Score 0.1 to 0.3 (6):
FAS, FASLG, CASP10, PGM3, PRKCD, RASGRP1
